Corneal epithelial cell, Eye
Homo sapiens, CellMarker 2.0

Cell Ontology: CL:0000575
Papers: Multi-species single-cell transcriptomic analysis of ocular compartment regulons. Nature communications 2021 (PMID 34584087)
Tissue: Eye
Condition: normal

Marker genes (3):
- KRT12 (keratin 12): experiment (PMID 34584087)
- TGFBI (transforming growth factor beta induced): experiment (PMID 34584087)
- KRT14 (keratin 14): experiment (PMID 34584087)
